Gene set: protein kinase C binding (GO:0005080)
Species: Caenorhabditis elegans
Database: WormEnrichr library GO Molecular Function AutoRIF
Set type: genes linked to the term through PubMed papers that mention both

Genes (52):
ags-3, bas-1, cat-4, cdc-42, cdk-1, chin-1, cls-2, daf-16, dkf-1, dkf-2, dyn-1, egl-1, egl-30, F46C5.9, faah-1, gar-3, gcy-22, goa-1, gpa-12, gpr-1, gsk-3, kgb-1, lin-5, mek-1, mlk-1,
mod-5, nipi-3, nlp-29, num-1, par-3, par-5, par-6, pbo-4, pdr-1, pie-1, pkc-1, pkc-3, psd-1, rme-1, rnf-1, ser-4, ser-7, snx-3, stam-1, tgn-38, toca-1, toca-2, tpa-1, tph-1, unc-5,
vab-1, wve-1
